# BECLOMETHASONE DIPROPIONATE

Organism: Homo sapiens
Source: DGIdb

Targets (9):
- ADGRG3 (adhesion G protein-coupled receptor G3): agonist; GuideToPharmacology
- AR (androgen receptor): DTC
- BGLAP (bone gamma-carboxyglutamate protein): NCI
- CSF2 (colony stimulating factor 2): NCI
- IL1B (interleukin 1 beta): NCI
- IL2RA (interleukin 2 receptor subunit alpha): NCI
- NFE2L2 (NFE2 like bZIP transcription factor 2): DTC
- NR3C1 (nuclear receptor subfamily 3 group C member 1): agonist; ChEMBL, GuideToPharmacology, TdgClinicalTrial
- PTH (parathyroid hormone): NCI
